# negative regulation of cell development

Organism: Mus musculus
Source: Gene Ontology annotations
Aspect: biological process
Further genes annotated only to more specific terms: 305
Evidence codes: IDA direct assay; IMP mutant phenotype

Any process that decreases the rate, frequency or extent of the progression of the cell over time, from its formation to the mature structure. Cell development does not include the steps involved in committing a cell to a specific fate.

Genes annotated directly (2):
- Frzb (frizzled-related protein): acts upstream of or within, IDA (negatively regulates cell development) PMID:19562671
- Nodal (nodal growth differentiation factor): acts upstream of or within, IMP (negatively regulates cell development) PMID:23034635

Identifier: GO:0010721
Parent terms: is a negative regulation of cell differentiation; is a regulation of cell development
Regulates: negatively regulates cell development
Child terms with annotated genes: negative regulation of cell morphogenesis (1); negative regulation of neurogenesis (160); negative regulation of oocyte development (1); negative regulation of sarcomere organization (2); negative regulation of chondrocyte development (3); negative regulation of establishment of blood-brain barrier (2); negative regulation of endothelial cell development (3); negative regulation of cell maturation (13); negative regulation of hemopoiesis (126); negative regulation of establishment of Sertoli cell barrier (1); negative regulation of type B pancreatic cell development (1)
